Organism: Homo sapiens
Source: Harmonizome
Biomolecular interactions between metabolites and proteins, such as processing enzymes, curated from literature

## Nandrolone decanoate
A steroid ester that has formula C28H44O3. (Chemical Entities of Biological Interest Ontology, CHEBI_7467)
Genes: AR, CYP19A1, MAOA, MAOB

## Ganglioside GA1 (d18:1/24:0)
Genes: GLB1, LCT, ST3GAL5

## Quinolinic acid
A pyridinedicarboxylic acid that is pyridine substituted by carboxy groups at positions 2 and 3. It is a metabolite of tryptophan. (Chemical Entities of Biological Interest Ontology, CHEBI_16675)
Genes: KMO, QPRT

## Tiglyl-CoA
Genes: ACADM, ACADS, ACADSB, ECHS1, EHHADH, HADHA

## Ganglioside GA1 (d18:1/9Z-18:1)
Genes: GLB1, LCT, ST3GAL5

## Isothipendyl
Genes: HRH1

## 4-Hydroxyphenylacetyl-CoA
A phenylacetyl-CoA that has formula C29H42N7O18P3S. (Chemical Entities of Biological Interest Ontology, CHEBI_28773)
Genes: ESCO1, NAA80

## (2R)-Ethylmalonyl-CoA
Genes: MCEE

## Hexylcaine
Genes: SCN10A, SCN5A

## Cromoglicic acid
Genes: KCNMA1, S100P

## Fluoxymesterone
An anabolic androgenic steroid that has formula C20H29FO3. (Chemical Entities of Biological Interest Ontology, CHEBI_5120)
Genes: AR, ESR1

## Salmeterol
Genes: ADRB2, CYP2C8, CYP3A4, CYP3A5, CYP3A7

## Sulfite
Sulfite is an inorganic anion, which is the conjugate base of hydrogen sulfite. (Chemical Entities of Biological Interest Ontology, CHEBI_17359)
Genes: MPST, SUOX, TST, TSTD1

## Alfacalcidol
Genes: CYP27B1, VDR

## Iodide
A monoatomic iodine that has formula I. (Chemical Entities of Biological Interest Ontology, CHEBI_16382)
Genes: DIO1, DIO2, DIO3, IYD, TPO

## Pentanal
A fatty aldehyde composed from five carbons in a straight chain (Chemical Entities of Biological Interest Ontology, CHEBI_84069)
Genes: PRKACA

## Acetophenazine
Genes: DRD1, DRD2

## Dehydroepiandrosterone sulfate
A steroid sulfate that is the 3-sulfate of dehydroepiandrosterone. (Chemical Entities of Biological Interest Ontology, CHEBI_16814)
Genes: STS, SULT2B1

## Isopropamide
Genes: CHRM3, CHRM4

## Abacavir
Genes: ADH6, UGT1A1

## CL(18:2(9Z,12Z)/18:1(11Z)/18:1(11Z)/16:0)
Genes: APOH, CRLS1, LCLAT1

## LysoPE(0:0/20:3(11Z,14Z,17Z))
Genes: ENPP2

## 2-Hydroxy-3-(4-hydroxyphenyl)propenoic acid
Genes: MIF

## Lisinopril
A dipeptide that has formula C21H31N3O5. (Chemical Entities of Biological Interest Ontology, CHEBI_43755)
Genes: ACE, AGT

## N2-Galacturonyl-L-lysine
Genes: UGT1A1, UGT1A4, UGT1A6, UGT1A9, UGT2B4, UGT2B7

## Warfarin
A hydroxycoumarin that is 4-hydroxycoumarin which is substituted at position 3 by a 1-phenyl-3-oxo-1-butyl group. (Chemical Entities of Biological Interest Ontology, CHEBI_10033)
Genes: ACVR1, CYP1A2, CYP2C8, CYP2C9, VKORC1, VKORC1L1

## Etidronic acid
A 1,1-bis(phosphonic acid) that is (ethane-1,1-diyl)bis(phosphonic acid) having a hydroxy substituent at the 1-position. It inhibits the formation, growth, and dissolution of hydroxyapatite crystals by chemisorption to calcium phosphate surfaces. (Chemical Entities of Biological Interest Ontology, CHEBI_4907)
Genes: ATP6V1A, PTPRS

## (25S)-3alpha,7alpha-Dihydroxy-5beta-cholestanoyl-CoA
An organic molecule that has formula C48H80N7O19P3S. (Chemical Entities of Biological Interest Ontology, CHEBI_81019)
Genes: ACOX2, AMACR

## Bismuth
Genes: ALB, TF

## (S)-3-Hydroxyisobutyryl-CoA
A hydroxy fatty acyl-CoA that results from the formal condensation of the thiol group of coenzyme A with the carboxy group of (S)-3-hydroxyisobutyric acid. (Chemical Entities of Biological Interest Ontology, CHEBI_28259)
Genes: ECHS1, EHHADH, HADHA, HIBCH


Collection: HMDB Metabolites of Enzymes
